Transcription factor: USF1 (upstream transcription factor 1)
Species: Homo sapiens
Database: ChEA3, ARCHS4 co-expression library
Content: the 300 genes whose expression follows the factor's most closely across public RNA-seq samples

Co-expressed genes (300):
SIX3, PCNX2, CDC42SE1, SULT1A1, HMGN1P14, CDKL1, RPS3AP46, MTHFD2P1, LRRC37A, CT45A2, GPR85, PDGFA, GPR35, SCUBE1, ZNF688, RNASEH2B, UBTFL9, DCUN1D3, PPM1N, CD47, RPGRIP1, SDC3, DPP6, ZNF66, EMX2,
BCDIN3D, PPARA, IRF2BPL, RPS2P45, GBP1P1, ANKRD13D, STAT6, SFI1, OR51A10P, CACNA1A, RAB12, TTC39C, ARRB2, LILRA5, SPI1, OR51K1P, FMNL1, WAS, KLLN, NADK, GRK2, EFHD2, CT45A3, NFAM1, CYTH4,
GMIP, EFR3B, MYO3B, ARAP1, FFAR2, MYO1F, VASP, NCF1C, HBBP1, MVP, HCK, CSK, ARHGAP30, SLC25A48, RARA, TCIRG1, SECTM1, ELF4, FGR, ARHGAP27, ZDHHC18, GPSM3, ABTB1, TRIM72, ADRB1,
NCF2, LILRB3, ITGB2, ZSWIM1, CCDC88B, ATAD3C, KCNJ3, GDPGP1, ARHGAP45, ARHGEF1, PCDHB1, HTATSF1P1, NCF1B, SH3BP1, ARHGAP4, GDE1, NCF1, ALOX5, BCL3, HLA-B, ZBTB7B, OSCAR, CORO1A, NBEAL2, RPL31P59,
ADGRE5, CXCR1, CEACAM3, GRK6, ATG16L2, FGD3, PLCB2, GNAI2, LSP1, SBNO2, ABCA7, TRIM41, PSD4, PPP1R18, ADAM8, ZNF280A, HLA-A, SMAP2, ICAM3, SLC12A9, LILRB2, NCF4, CFP, LRRC25, EHBP1L1,
AKNA, DOK3, TYK2, TNFRSF10C, NABP1, ZNF414, PGBD4, TLR8, HLA-C, FPR1, OGFR, TNFRSF1B, HK3, CTSS, FRAT1, CXCR2, CYBA, PILRA, PRKCD, CYCSP35, PARP10, SHKBP1, XPO6, PTAFR, MNDA,
LGALS9, RASGRP4, PTPN6, SIPA1, ALG14, PARVG, CEBPB, RASGRP2, PTGIR, DPEP2, SENP2, ADGRG3, GLT1D1, UNC93B1, PPP1R9B, R3HDM4, SLC60A2P1, HCLS1, LRP10, FPR2, MMP25, CD37, FBXL17, RPS6KA1, KCNJ15,
TEPSIN, SAP25, MAP3K3, ADGRE3, LIMD2, TYMP, LTB4R, SIGLEC5, C5AR1, TNFSF13B, SIRPB2, KXD1, HLA-E, PBX2, EIF5AL1, PIK3CD, RHD, MED25, LFNG, MOB3A, PPIL6, TNFRSF14, FCGR3B, OR51I1, ITGAX,
RAB43, RIN3, IL4R, LILRA6, FAM157A, CSF3R, SHOX, IL17RA, FRAT2, MON1B, LYN, PLEKHO2, P2RY13, STK10, RNF166, LAPTM5, EVI2B, CYTH1, FAM78A, FGF8, LRCH4, TXNIP, UGT1A8, MYO9B, VNN2,
AP5B1, THEMIS2, JAML, MTA2, YPEL3, CSMD1, FCGR3A, LITAF, NLRC4, SYCP3, FGF23, RXRA, FCN1, APOBEC3A, SIRPB1, RASSF2, RGS14, MSRB1, KCNJ2, CPEB1, TGFB1, ZYX, WNT3, SH3BP5L, RPSAP48,
SUZ12P1, CSNK1G2, GIGYF1, MIA2, PITX1, SIGLEC14, CSF2RA, CNR2, RGS19, SUN2, TFEB, DNAH14, LILRA2, MCL1, LCP1, MAP3K11, TRIM38, TIMM50, RSRC1, FBRS, UBXN6, TYROBP, TMC6, FAM193B, TRIM25,
SH3BP2, MAP2K2, DENND3, ARID3A, BAP1, UNC13D, TBC1D10C, ABHD17A, CCR3, TAP2, KLF2, KLF13, PROK2, IL6R, RAB5C, SLC43A2, CCR1, ZNF578, LILRA1, HRH2, PPDPF, PSTPIP1, UBTFL11, S1PR4, RAC2
